microRNA set: DNM1
Species: Homo sapiens
Database: miEAA, NPInter mature

microRNAs (87):
- hsa-miR-10b-3p
- hsa-miR-1179
- hsa-miR-1193
- hsa-miR-1225-3p
- hsa-miR-1226-3p
- hsa-miR-124-3p
- hsa-miR-1253
- hsa-miR-127-3p
- hsa-miR-1272
- hsa-miR-128-3p
- hsa-miR-129-1-3p
- hsa-miR-129-2-3p
- hsa-miR-130b-3p
- hsa-miR-1321
- hsa-miR-1322
- hsa-miR-1324
- hsa-miR-134-5p
- hsa-miR-149-3p
- hsa-miR-151a-3p
- hsa-miR-15a-3p
- hsa-miR-16-1-3p
- hsa-miR-16-2-3p
- hsa-miR-185-3p
- hsa-miR-1908-5p
- hsa-miR-192-3p
- hsa-miR-195-3p
- hsa-miR-2054
- hsa-miR-20b-3p
- hsa-miR-2117
- hsa-miR-214-3p
- hsa-miR-22-3p
- hsa-miR-223-3p
- hsa-miR-224-3p
- hsa-miR-2277-3p
- hsa-miR-28-3p
- hsa-miR-298
- hsa-miR-3118
- hsa-miR-3136-5p
- hsa-miR-3138
- hsa-miR-3147
- hsa-miR-3157-5p
- hsa-miR-3166
- hsa-miR-3173-3p
- hsa-miR-3187-3p
- hsa-miR-3189-3p
- hsa-miR-3194-5p
- hsa-miR-323b-3p
- hsa-miR-338-3p
- hsa-miR-362-3p
- hsa-miR-377-3p
- hsa-miR-4252
- hsa-miR-4253
- hsa-miR-4254
- hsa-miR-4259
- hsa-miR-4260
- hsa-miR-4274
- hsa-miR-4277
- hsa-miR-4279
- hsa-miR-4281
- hsa-miR-4284
- hsa-miR-4291
- hsa-miR-4306
- hsa-miR-4307
- hsa-miR-4313
- hsa-miR-432-3p
- hsa-miR-433-3p
- hsa-miR-496
- hsa-miR-500a-3p
- hsa-miR-500b-5p
- hsa-miR-505-3p
- hsa-miR-513a-3p
- hsa-miR-516a-3p
- hsa-miR-539-5p
- hsa-miR-582-3p
- hsa-miR-615-3p
- hsa-miR-623
- hsa-miR-631
- hsa-miR-635
- hsa-miR-637
- hsa-miR-656-3p
- hsa-miR-663a
- hsa-miR-762
- hsa-miR-766-3p
- hsa-miR-770-5p
- hsa-miR-939-5p
- hsa-miR-940
- hsa-miR-942-5p
